Gene set: PMC10874560__F3
Species: Homo sapiens
Database: Harmonizome dataset PFOCR Pathway Figure Associations 2024
Description: Representative bacterial-origin immunostimulants signaling pathway (Pathway Figure Optical Character Recognition, )
Study: PMC10874560
Link: https://pfocr.wikipathways.org/figures/PMC10874560__F3.html
Set type: pathway
Association: protein-pathway associations extracted from figures in published literature
Measurement: association by literature curation

Genes (12):
- TRAF6 (TNF receptor associated factor 6)
- MPL (MPL proto-oncogene, thrombopoietin receptor)
- TLR4 (toll like receptor 4)
- IRAK1 (interleukin 1 receptor associated kinase 1)
- TLR5 (toll like receptor 5)
- IRF3 (interferon regulatory factor 3)
- IRF7 (interferon regulatory factor 7)
- MYD88 (MYD88 innate immune signal transduction adaptor)
- TIRAP (TIR domain containing adaptor protein)
- HP (haptoglobin)
- NLRC4 (NLR family CARD domain containing 4)
- TLR9 (toll like receptor 9)
